hypogonadotropic hypogonadism 6 with or without anosmia
Danio rerio, Alliance of Genome Resources disease annotations

A hypogonadotropic hypogonadism that is characterized by autosomal dominant inheritance and has material basis in heterozygous mutation in the FGF8 gene on chromosome 10q24, sometimes in association with mutation in another gene.

Identifier: DOID:0090086
Synonyms: FGF8-RELATED CONDITION; HH6
Parent terms: is a autosomal dominant disease; is a hypogonadotropic hypogonadism
Evidence codes: IEA electronic annotation

Associated genes (2):
- fgf8b (fibroblast growth factor 8b): implicated via orthology, IEA based on FGF8 (Hsa)
- fgf8a (fibroblast growth factor 8a): implicated via orthology, IEA based on FGF8 (Hsa)
